Gene set: smarca4
Organism: Homo sapiens
Source: Harmonizome dataset GeneRIF Biological Term Annotations
Set type: biological term
Association: gene-biological term associations from literature-supported statements describing functions of genes
Measurement: association by literature curation
SWI/SNF related, matrix associated, actin dependent regulator of chromatin, subfamily a, member 4. The protein encoded by this gene is a member of the SWI/SNF family of proteins and is similar to the brahma protein of Drosophila. Members of this family have helicase and ATPase activities and are thought to regulate transcription of certain genes by altering the chromatin structure around those genes. The encoded protein is part of the large ATP-dependent chromatin remodeling complex SNF/SWI, which is required for transcriptional activation of genes normally repressed by chromatin. In addition, this protein can bind BRCA1, as well as regulate the expression of the tumorigenic protein CD44. Mutations in this gene cause rhabdoid tumor predisposition syndrome type 2. Multiple transcript variants encoding different isoforms have been found for this gene. [provided by RefSeq, May 2012] (NCBI Entrez Gene Database, 6597)

Genes (6):
- ARID1B (AT-rich interaction domain 1B)
- SMARCA2 (SWI/SNF related BAF chromatin remodeling complex subunit ATPase 2)
- SMARCB1 (SWI/SNF related BAF chromatin remodeling complex subunit B1)
- SMARCA4 (SWI/SNF related BAF chromatin remodeling complex subunit ATPase 4)
- ANP32A (acidic nuclear phosphoprotein 32 family member A)
- MIR21 (microRNA 21)
